# IRF1-AS1

Organism: Homo sapiens
Source: Enrichr library lncHUB lncRNA Co-Expression
Set type: genes whose expression correlates most with the named gene across public RNA-seq samples
Resource: https://amp.pharm.mssm.edu/lnchub/

Genes (100):
AGO3, AGO4, AKNA, ANKAR, ANKRD36, ANKRD36B, ANKRD44, ANKRD61, ARID1B, ARL17A, ARL17B, ATG16L2, ATM, BAZ2B, BIN2, BIRC6, BTBD18, C11orf65, CARD8, CCDC200, CD160, CD84, CIITA, CNTRL, DDX17,
DENND3, DNAH1, DNHD1, DOCK2, DOCK8, EBLN2, FLI1, FLT3, GAB3, GCNT7, GPR174, HELB, HELZ, HMBOX1, HNRNPH1, IKZF1, INO80D, INPP5D, ITGA4, KMT2A, KMT2C, LRRC37A, LRRC37A2, MDM4, MPHOSPH9,
MYCBP2, N4BP2L2, NCKAP1L, NKTR, NLRC3, NPIPB5, NPIPB8, NPIPB9, NUTM2G, OCLM, OGT, PAN3, PARP15, PATL2, PIK3CG, PNISR, POU5F2, PROX2, PTPRC, RBM33, RC3H1, RCSD1, RGL4, RNPC3, SHPRH,
SLFN12L, SMG1, SPATA31G1, SPDYE1, SPDYE16, SPDYE2, SPDYE21, SPDYE2B, SPDYE5, SPDYE6, SPDYE9, SREK1, TET2, TEX52, TNRC6B, TSSK4, UBA7, VPS13C, ZBTB37, ZMYM6, ZNF141, ZNF169, ZNF782, ZNF808, ZNF852
